# Acute Encephalopathy

Organism: Homo sapiens
Source: Harmonizome dataset DisGeNET Gene-Disease Associations
Set type: disease
Association: gene-disease associations curated from genetic association studies
Measurement: genetic association by data aggregation from genome-wide association and other genetic association studies

Genes (31):
IL10 SLC22A5 IL1B BCAT2 TNF ADAR PCCB RANBP2 GZMA IL1RN CXCL13 SLC25A15 ACY1 SLC19A3 COG8 BRAF LIF ENO2 ATP1A2 SCN2A PCCA SCN1A MMP9 IL4 IL6
IFNG CPT2 ERLEC1 GZMB SPP1 CXCL8

Link: https://www.disgenet.org/browser/0/1/0/C1306587
